Organism: Homo sapiens
Source: Harmonizome dataset Pathway Commons Protein-Protein Interactions
Set type: interacting protein
Association: protein-protein associations from low-throughput or high-throughput protein-protein interaction data
Measurement: association by data aggregation

Genes (999):
IPCEF1, NRAS, CTNNB1, PRKCA, CDK5, BCAP31, SLC7A5, AGPS, GNAI3, UHRF1, PSMD12, RNPEP, WASL, TPX2, GLMN, CCT3, PLA2G4A, CFL1, ELMO3, PPP5C, SLC25A24, GNAI2, CORO7, VPS16, GMPS,
HADHB, DTYMK, ATP2A2, PHGDH, UBA7, CSTF3, SKP1, EIF4G1, FGD4, MVP, AKT1, ANXA11, NEDD4, EPS8L2, EIF3B, VPS36, UBE2O, PPA2, PSMC4, PLEC, TMEM33, SEPTIN9, GPA33, PYGB, EIF3H,
MYO18A, ARHGAP1, RACK1, RAB23, ARF5, DOCK5, MYOF, BZW2, TPD52, PRAF2, PABPC3, NUP50, DSTN, ACSL4, EPS8L3, VPS4B, UBXN1, SERPINB8, PRR4, LLGL2, EHD1, ACTN4, LANCL1, KIF5A, BUB3,
SURF4, SRPK1, SLC25A3, ARHGEF7, FLNB, GRK3, PFKP, NIPSNAP1, ATP6V1D, AP1B1, HOOK1, BLOC1S6, AP1M2, MINPP1, TARS1, FNBP1L, PDCD6IP, RAN, XRCC5, SNX1, ATAD3A, NIBAN1, ADD1, DNM3, IMMT,
SCAMP3, RAB6A, ADAM10, CNOT10, HSP90AB1, ADRM1, ABR, RANBP1, STX4, PKM, EIF4G3, CUL2, HSPA9, CDC37, RAB35, DNMBP, ATP6V1H, HSP90AB2P, SNX3, SCFD2, TRAPPC4, EIF2B3, SFT2D3, TMOD2, SNX4,
MAPK1, TXLNG, CBS, SEC31A, MYO1B, PRKDC, KCTD12, RHOT2, GNA12, MYL12B, DHCR7, ATP2B2, GNB1, NRDC, MYO6, ELMO1, RABEP1, IPO8, CTPS1, XRCC4, DST, PFKL, MAPK7, ALDH1B1, ACTN3,
STAM, PPP1R7, COPS7B, EXOC8, DYNC1I2, ILKAP, EXOC7, PTP4A1, SMC4, EIF2B2, PSEN1, MROH1, PCBP1, PHB1, PDXK, SUN2, CYRIA, IPO7, TJP2, RAB43, SEPTIN10, GAA, VPS26A, COPB2, RAB2A,
DUSP3, SSRP1, CPT1A, RSF1, ACTG2, HARS1, IPO5, VAMP7, AP2A1, CISD2, TBC1D4, ARL8A, IQGAP1, VDAC2, RRM1, GFPT1, WASHC5, RANBP17, CHD3, PIK3C2B, USP15, ZW10, ST13P4, CAPZB, CHMP1A,
COPS4, CPSF6, HSDL2, EFHD2, PSMD3, HSP90B1, GALK1, TRIM28, SDHA, TIMM50, FIG4, ECSIT, PPP2CA, ITGB1, LRCH4, PSMD7, FNTA, RAB5C, ANXA5, ATG5, PAICS, ASAH1, CNOT3, ARRB1, SIGMAR1,
OGDHL, ACADVL, B3GAT3, RRAS, SEC23B, USE1, MAPK14, CAND1, EPHA2, SERPINH1, GNAT3, RALA, REPS1, RBBP4, ERLIN1, ACTN2, SQOR, VAMP8, VCP, SHB, VIPAS39, TNPO2, GRIPAP1, RHOT1, NOMO1,
CES2, CAMK2D, ADD3, GNAO1, PSMD13, SCARB2, LPCAT2, GARS1, SRPRA, MAPRE1, SLC25A5, KLC1, XPO4, AKT1S1, STAMBPL1, PLLP, ANXA4, TAP1, STX16, RINT1, DGKK, HLA-A, HSP90AA1, SEC61A1, WDR77,
TRRAP, ANXA3, ATXN10, HLA-B, GIGYF2, VAPB, GCN1, VARS1, CCND1, OGDH, BCCIP, QARS, TMOD3, SRP68, OLA1, SRP9, NSF, EHD4, TUBAL3, SEPTIN8, CHMP4B, DCTN2, SNAPIN, PLA2G4B, G3BP1,
RAB1A, VAC14, EEF1D, NPM1, CARD9, SERPINB1, LRRC8C, SH3BP1, CUL4B, RANGAP1, SLC25A33, COLGALT1, ALDH18A1, DIAPH1, STOML2, CCDC50, ATP4A, MARK2, PLEKHG3, FLNC, ARCN1, VPS25, MAPKAPK3, LGALS3, ZFYVE1,
DIDO1, IQGAP3, UQCRC2, PPP1CA, CSDE1, SEC22B, HUWE1, GRB2, CARS1, PCNA, CNOT9, EZR, BET1, MTOR, RAP1A, SEC61B, DDB1, TP53BP2, VAPA, ARHGEF10L, TPM3, NDUFS1, ASPSCR1, KIF4A, MSN,
AP1G1, ACSL3, CUL4A, PFKM, CYTH1, SACM1L, GNE, ATG7, TP53I3, PPM1A, VPS18, WASHC2A, SF3A1, LBR, CKAP4, TRAPPC3, COPS7A, CACYBP, ARL6IP1, MYO1E, SAR1A, NIPSNAP2, CCT8, COPS2, SEL1L,
PDS5B, PTK2, PDCD6, DYNC1H1, PHB2, PDHA1, PFKFB2, ATP2A3, SCFD1, POTEE, ITGB2, KIF5C, SCAMP1, SNF8, TM9SF1, CAP1, DOCK8, SCP2, CYRIB, RPS6KA2, MYH11, IMPDH2, ANXA2, PRPS2, PPP4R3A,
FASN, GAPDH, GPN1, DCTN3, AP3D1, DOCK6, COG1, STX3, MCM2, ATP6V1B2, CCT6A, LGR5, C11orf58, RCC2, CAPN2, RAB13, PIN1, PLS3, STRN3, NUCLEOLIN, ERGIC1, ZWILCH, ULK3, KIF1A, COPS8,
USH1C, NCKAP1, APEH, GOSR1, KPNB1, IPO9, ATAD1, ATP6V0D1, PLEK2, WDR11, VTA1, PABPC1, KIF5B, CAT, BZW1, ATP6V0C, NONO, CDK4, ANXA7, RAB5B, DDOST, COASY, PLOD1, MAD2L1, LAP3,
OSBP, SPECC1L, ARFGEF2, PITPNB, SCYL1, ACBD5, PCBP2, MAP2K3, COG3, PPP2CB, NSDHL, CDK1, LMAN2, PSMD11, ACTA2, EIF4A1, VPS29, SUPT16H, VPS35, RAB11A, AGR2, PSMD2, DNAAF5, RAB18, KLC2,
RAB21, SMC2, CADPS2, RPN2, OXSR1, ITGA6, ARF3, MYO1C, M6PR, KIF20B, PPIB, PSMC3, NAA15, NACA, LRPPRC, RAP2B, ERAP1, PHLDB1, GFPT2, ACOT8, ARHGAP8, RPLP0, GBF1, CHP1, TSPAN8,
RHOA, CSE1L, SARNP, NRF1, ACOT11, ECPAS, ATP6V1C1, CHMP5, MOGS, COPG1, RAC2, CDH1, NCAPG, MARS1, NSMCE3, CHMP1B, HNRNPD, TRIP13, VAV2, SET, PSMC6, VPS33B, ITGB4, LRP10, STX12,
TJP1, TEC, TNPO1, RAB8A, DYNC1LI2, STAT1, PLEKHF2, PPP1CB, RABAC1, TMPO, VTI1A, XPO1, CYTH2, AHCY, EIF2B5, ATP6V1C2, COPA, RSU1, CUL3, TUBB3, IQGAP2, DNAJA2, MYO1F, CYFIP1, CCT2,
ARHGAP35, ARF6, HNRNPR, SNX12, HCFC1, STAT3, RAB7A, ATAD3C, CSNK2A2, PRMT5, DNM1L, FANCI, DOCK1, NADSYN1, TRIM24, DHX9, ANXA9, ATL3, HNRNPH1, TALDO1, CPNE1, ANKRD11, ARF4, SMARCB1, LAMP1,
USP8, KHSRP, VASP, FRMPD3, ARF1, SEPTIN7, CLTA, EIF3D, ZWINT, PGAM1, KLC4, OSBPL10, EXOC4, ANPEP, XRCC6, CAPZA2, DRG1, AIMP1, PKN2, ALYREF, EIF2B4, IKBKB, PTGES2, PDHB, FNTB,
PABPC4, HGS, ABCD1, GNA13, ARHGAP4, PLEKHA5, SYNCRIP, SEPTIN2, ZFPL1, MX1, EPB41L2, CNPY3, UCK2, SLC25A13, NAPG, EXOC2, VPS4A, SNX14, AARS1, TAP2, LCP1, ZMPSTE24, TUBB8, SFXN1, RAB10,
SWAP70, SMAD4, CKAP5, NCKAP1L, CENPV, HSPA1B, TXLNA, ADK, MAPK3, SYK, PSMD6, PDIA3, PSMD14, MYH14, GNAI1, SLC1A5, PLEKHA7, IARS1, SCCPDH, COG4, GOPC, GDI1, ACSL5, ACAP2, DNAJA1,
PSMC5, BCAP29, SMC3, CD9, CHI3L1, DPYSL2, UBE2N, KTN1, PPP1CC, ARL2, HNRNPM, ARHGDIB, VSNL1, TUBB4A, PDZD8, STXBP2, SEPTIN14, LRRC59, STEAP3, BIN1, RAB5A, MYL6B, ERLIN2, TLN1, WASF2,
UNC93B1, SNX5, LPCAT1, SYNE2, AGPAT5, RPS6KA5, RAC1, PDS5A, UBC, DHX15, ACTN1, ILF3, TTC39B, SRP14, DARS1, COPS6, TUFM, IKBKG, ATP6V1G1, GNPAT, TMEM109, GDI2, RHEB, RBX1, RPN1,
HLA-H, KARS1, ALAD, SEPTIN11, COMMD3, KIF2A, HEATR3, CSNK1A1, SRP54, RNH1, HLA-C, TMED10, CAPG, ALDH2, EIF4A2, SCAMP2, GART, OTULINL, ATP2B1, ATP1A2, GOLPH3, PTK2B, HADHA, SERBP1, EEF2,
SART3, CDIPT, FUBP1, RPS6KA1, HSP90AB4P, GLYR1, STXBP5, NEK9, NUDC, MAP7, CLTCL1, RABL3, SFXN3, FLNA, UNC45A, ARHGEF2, CPNE3, DNM1, ACSS2, RTN3, RMND1, GNAL, BAG6, RAB3GAP1, TAGLN2,
CASP3, ATP2B4, UBE3C, MARCKSL1, UBQLN1, ACACA, EIF2D, LIN7C, RARS1, COG6, VPS51, RAB33B, EFTUD2, SGK3, LTN1, CYTH3, DLST, NRBP1, LARS1, FKBP8, RABL6, FDFT1, RPS6KA3, PPP2R2A, SLC25A1,
PSMD1, CASK, MAP2K4, UBA1, AP3B1, RAB17, COPS5, STX5, STXBP3, MAPK8IP3, PDCD4, CNN2, PLEKHH1, EPS8, IKBIP, PTPN1, STARD10, STX18, GOLIM4, LMO7, SGPL1, NCSTN, ETHE1, SERPINB6, ACTB,
BAZ1A, EIF3F, PIK3R1, PTER, HMGB1, COPG2, SNAP23, VPS33A, PRMT1, EXOC6, HTT, ACP1, IST1, SRP72, CLIC1, GSK3B, SGTA, DHCR24, CAPZA1, CHMP2A, TPT1, HSD17B4, AHNAK, MYH9, AFG3L2,
BLOC1S5, GNA11, FAR2, TECR, PIP4K2C, PRKACB, LGALS4, PLCD3, ATP1A1, EXOC3, SMAD2, SNPH, ESYT1, EEF1G, PRKAR2A, MAPK8, ATP6V1A, PLIN3, RACGAP1, PLEKHA2, CAB39, BABAM2, PPP1R9B, URGCP, CTNND1,
SPTBN1, CCDC22, OPLAH, TLN2, STX17, EPCAM, PLAA, CCT5, TKFC, ZC3H15, SLC30A9, TOM1, SNX13, ATP2B3, DNM2, UCHL3, PDIA6, CDC42BPB, TNFAIP8, RAB19, ALDH1L2, XPOT, GOSR2, XPO7, ATP6V1E1,
DUSP23, IDH1, CDC42, EIF2B1, FAF2, MYL6, SDF4, CCT7, BPNT1, PRKAB1, SEC23A, MYO7B, TUBB1, PRDX1, ACLY, SMC1A, CNOT11, ENO1, MVB12A, SNX2, CALR, ATM, RALB, FAR1, KIFC1,
MCM4, SMG1, ATP2A1, FANCD2, USP9X, POLD1, ARL1, PITPNA, HSP90AA4P, SLC25A12, IDH2, PGAM5, MTA2, NIBAN2, ACTG1, XPO5, ATP5F1B, ANXA1, JAK1, RAB11B, AP3S1, LGMN, RAB14, HSPD1, STAG1,
KRAS, PPIA, RAP1GDS1, MCM6, STARD5, PTPN9, NAP1L1, SYNJ2BP, RAPGEF4, RIMS1, FLOT1, KNTC1, G6PD, ATP1A3, CYFIP2, NUDT4, SEC63, MSH2, CDC5L, MOSPD2, LASP1, PPT1, VAMP3, TFRC, CANX,
SLC3A2, TPP1, PRKACA, CLGN, DNAJC9, GPRC5A, NTPCR, BAZ1B, RASL11A, ESYT2, PRKAG1, COPB1, CTPS2, RIF1, ELMO2, ADAP1, VPS37B, GRK2, COPZ1, RAB9A, AGK, SPTAN1, EXOC1, DGKQ, VPS28,
CLTC, PRKCD, PIGS, RRAS2, IPO4, GNAS, AIDA, ERGIC3, CHD4, TRAP1, HSP90AA2P, AP2B1, COPE, LDHA, TPD52L2, ANXA6, COPS3, ISG15, PPP2R1A, HAT1, ARAP1, EXOC5, AIP, ATP1A4

Gene list: PLS1
plastin 1. Plastins are a family of actin-binding proteins that are conserved throughout eukaryote evolution and expressed in most tissues of higher eukaryotes. In humans, two ubiquitous plastin isoforms (L and T) have been identified. The protein encoded by this gene is a third distinct plastin isoform, which is specifically expressed at high levels in the small intestine. Alternatively spliced transcript variants varying in the 5' UTR, but encoding the same protein, have been found for this gene. A pseudogene of this gene is found on chromosome 11.[provided by RefSeq, Feb 2010] (NCBI Entrez Gene Database, 5357)
Link: http://www.ncbi.nlm.nih.gov/gene/5357
